Protein_DMAP1_20946988
Homo sapiens, Harmonizome dataset ESCAPE Omics Signatures of Genes and Proteins for Stem Cells

Study: PMID:20946988
Set type: PubMedID
Association: gene-PubMedID associations by PubMedID of publication reporting gene signature
Measurement: association by data aggregation

Genes (12):
- VPS72 (vacuolar protein sorting 72 homolog)
- ACTG1 (actin gamma 1)
- ING3 (inhibitor of growth family member 3)
- BRD8 (bromodomain containing 8)
- EP400 (E1A binding protein p400)
- ACTR6 (actin related protein 6)
- ACTB (actin beta)
- SRCAP (Snf2 related CREBBP activator protein)
- EPC2 (enhancer of polycomb 2)
- TRRAP (transformation/transcription domain associated protein)
- KAT5 (lysine acetyltransferase 5)
- EPC1 (enhancer of polycomb 1)
